Organism: Rattus norvegicus
Source: Rat Genome Database disease ontology annotations
Evidence codes: ISO sequence orthology

Genes annotated directly (1):
- Trappc14 (trafficking protein particle complex subunit 14): ISO from OMIM; ISO from ClinVar PMID:25741868

Disease: primary autosomal recessive microcephaly 25
A primary autosomal recessive microcephaly that has material basis in homozygous mutation in the MAP11 gene on chromosome 7q22.
Identifier: DOID:0051036
Synonyms: MCPH25
Parent terms: is a autosomal recessive primary microcephaly
